Gene set: tricuspid valve stenosis
Species: Homo sapiens
Database: Harmonizome dataset DISEASES Text-mining Gene-Disease Association Evidence Scores
Description: A tricuspid valve disease that is characterized by the narrowing of the orifice of the tricuspid valve of the heart. This causes increased resistance to blood flow through the valve. (Human Disease Ontology, DOID_4078)
Set type: disease
Association: gene-disease associations from automated text-mining of biomedical literature
Measurement: association by text-mining

Genes (11):
HEY2, SNAPIN, SLC6A11, OXTR, JAG1, NOTCH1, CD59, FLNA, GJA1, HBA2, SST
